Organism: Rattus norvegicus
Source: Gene Ontology annotations
Aspect: molecular function
Evidence codes: IBA biological aspect of ancestor; IEA electronic annotation; ISO sequence orthology; ISS sequence or structural similarity

Genes annotated directly (2):
- Hsd17b4: enables, ISS; IBA; IEA; ISO
- Hsd17b8: enables, ISS; IEA; ISO

GO term: (3R)-3-hydroxyacyl-CoA dehydrogenase (NAD+) activity
Catalysis of the reaction: a (3R)-3-hydroxyacyl-CoA + NAD+ = a 3-oxoacyl-CoA + NADH + H+.
Identifier: GO:0106386
Synonyms: (3R)-hydroxyacyl-CoA dehydrogenase (NAD) activity; (3R)-hydroxyacyl-CoA dehydrogenase (NAD+) activity
Parent terms: is a oxidoreductase activity, acting on the CH-OH group of donors, NAD or NADP as acceptor
